# YBX2 (Y-box binding protein 2)

Organism: Homo sapiens
Source: ChEA3 tissue library, endocrine glands
Content: genes co-expressed with the factor in samples of this tissue

Co-expressed genes (300):
SF3A1, AC006116.27, KLHL32, GPAT2, RERE, ZNF723, FRG1GP, PALM3, CCDC121, OOEP, CLEC14A, TMEM87B, PRKCG, THAP8, ATP6V0A4, PAGR1, THAP11, OSBPL5, CEP63, SHLD2P1, SPINK2, EPN3, FABP5P11, EHMT2, MLLT6,
GCKR, SEPTIN10P1, STRA8, RP11-726G23.12, TLK2P1, KRT18P25, CCL3L1, GRIP1, CTD-2132H18.5, KRT18P46, TRIM60P13, OR2R1P, KRT16P3, RP1-321E8.5, ZSCAN5B, OTX2, NUCKS1P1, SLC25A14P1, AC026271.5, BIK, AC005255.5, TPTE2P3, RP11-292B8.2, KRT18P65, KRT18P16,
ST13P2, TEX14, AK4P6, APOOP5, MEIOB, UPF3B, RBM46, NUDT18, CLSTN3, KRT18P38, ATF4P3, PROM2, ACY3, KRT18P55, WHR1B, REC8, ZBED3, OTUD1, RP11-50D9.1, SMARCAL1, CACFD1, EPSTI1, CCL3, BAG1, AC092718.1,
ZSCAN4, CYCSP45, VN1R1, EZHIP, PRSS22, EEIG1, MXRA5Y, ZNF287, PHC1P1, SH3GLB2, PLEKHD1, KCNH3, IRX5, TEAD3, CLIC6, ADGRL1, FOXL2, ST13P18, RP11-188I24.1, ZC2HC1B, RP11-64B16.2, DDO, CLPS, MTND5P13, BSPRY,
BCL2L2, RP11-458F8.3, DDX42, RP11-123C21.2, RPL21P119, ERVFRD-1, PDE4A, SERINC2, SPINT2, CGN, RP11-67P15.1, MIR1199, AC006449.1, AC006449.2, SPANXN1, LRRFIP1, ZMYND10, RPL17P44, TNFRSF18, RP11-1396O13.2, RP11-346D6.4, PSMC1P11, AC138645.2, LLGL2, CLDN4,
RAB15, RPL21P10, SOWAHB, SLC18B1, EXD2, B4GALNT3, FOXF1, ESRRG, CD9, PDGFB, SETD9, PRR36, HCG4P3, CTD-2331H12.5, LYNX1, CDHR2, GAPDHP32, TNK1, OSTF1, ALDH3B2, CXCL16, PSMA8, EHF, RPL7AP64, FRS3,
MYO3B, TJP2, DCST2, BICDL2, PTPN23, SUFU, ZNF735, DAG1, XAGE5, DDR1, UTF1, RPL31P61, ZNF607, HMGB1P21, PAIP2B, ITPK1, TBCD, FLOT2, SLCO3A1, CTNNA2, RIBC2, EXOC1, ABHD10, RPL14P1, HNRNPA0,
OGFOD3, EPB41L3, SIM2, CA11, LRRC61, GPRC5B, CBX7, HOOK1, SYT12, KLHDC7B, LOC102723475, FBXW4, KLF17, PLEKHB1, SEPTIN5, ZBED10P, FAM193A, RTKN, CSNK1D, LRPAP1, DLG3, CAMSAP3, H1-0, YPEL2, ARVCF,
MAP7, PACS1, FILIP1L, RNF217, SEC11B, AP000322.53, CH507-396I9.3, MYO6, AC073900.4, RAB24, CPEB3, TAF12, CFAP144, ARHGEF16, EIF4E3, MARCHF8, TECPR2, ESPN, MANEAL, WASH7P, PLEKHA8P1, STAT6, SLC12A4, PALLD, ID2,
INPP5J, ODAD4, ZNF664, KCNJ16, TNFSF10, TDRKH, SATB1, FAM107B, KRTCAP3, CRB3, LARS2, DENND1C, TTC22, GRIN3B, COBL, KHDC3L, TMEM265, MORN5, DMRT2, EMX1, ABCG4, POU2AF3, NEDD9, MAP9, CASR,
TPSP2, RHPN1, RXRB, ACTN4, RP11-1223D19.5, ENO1P1, RAB5B, PTMS, SEMA4F, AC113404.1, AC006994.3, SLC7A7, KLF17P2, ANP32BP1, RLN1, SPTB, DDX60, CNKSR1, MAPK15, RHOV, TC2N, DHRS7, MAGEH1, KIF13B, KCNJ13,
EFCAB14, DRC12, RCOR2, GCM2, LGALS14, PEX19, WWC1, RP11-958N24.2, TCEAL5, ZBTB4, ANO6, VMO1, SPINT1, IRF9, N4BP3, SHTN1, INPP1, ARF3, RAB17, RP5-1187M17.10, AC016712.2, ATP6AP2, FOXJ2, KCND2, BP-2171C21.4
